Gene set: TG(16:1(9Z)/22:5(7Z,10Z,13Z,16Z,19Z)/18:4(6Z,9Z,12Z,15Z))
Species: Homo sapiens
Database: Harmonizome dataset HMDB Metabolites of Enzymes
Link: http://www.hmdb.ca/metabolites/HMDB49023
Set type: metabolite
Association: protein-metabolite associations by manual literature curation
Measurement: association by literature curation

Genes (34):
APOA1, APOA4, APOA5, APOB, APOC3, APOE, CD36, CEL, CES1, CETP, CPT1A, CPT1B, CPT2, DGAT1, DGAT2, LIPA, LIPC, LIPE, LIPF, LIPG, LPL, MGLL, MOGAT1, MOGAT2, MOGAT3,
MTTP, P4HB, PLB1, PNLIP, PNLIPRP1, PNLIPRP2, PNPLA3, PNPLA4, SLC27A1
